Organism: Homo sapiens
Source: CellMarker 2.0
Tissue: Brain
Condition: Low-grade glioma

Marker genes (3):
- VWF (von Willebrand factor): experiment (PMID 31693905)
- CD34 (CD34 molecule): experiment (PMID 31693905)
- CLEC14A (C-type lectin domain containing 14A): experiment (PMID 31693905)

Cell type: Endothelial cell, Brain, Low-grade glioma
Cell Ontology: CL:0000115
Papers: A Systems-Based Map of Human Brain Cell-Type Enriched Genes and Malignancy-Associated Endothelial Changes. Cell reports 2019 (PMID 31693905)
